Shigella boydii Sb227: curated Gene Ontology annotations
Source: UniProt-GOA
Evidence codes: ISS sequence or structural similarity

cytoplasm (cellular component, GO:0005737)
- trmJ (tRNA (cytidine/uridine-2'-O-)-methyltransferase TrmJ): located in, ISS

extracellular region (cellular component, GO:0005576)
- ipaH9.8 (E3 ubiquitin-protein ligase ipaH9.8): located in, ISS

host cell cytoplasm (cellular component, GO:0030430)
- ipaH9.8: located in, ISS

host cell cytosol (cellular component, GO:0044164)
- ipaH9.8: located in, ISS

host cell nucleus (cellular component, GO:0042025)
- ipaH9.8: located in, ISS

periplasmic space (cellular component, GO:0042597)
- gsiB (Glutathione-binding protein GsiB): located in, ISS

plasma membrane (cellular component, GO:0005886)
- corA (Magnesium transport protein CorA): located in, ISS
- ttdT (L-tartrate/succinate antiporter): located in, ISS
- gsiD (Glutathione transport system permease protein GsiD): located in, ISS
- gsiA (Glutathione import ATP-binding protein GsiA): located in, ISS
- leuE (Putative leucine efflux protein): located in, ISS
- eamB (Cysteine/O-acetylserine efflux protein): located in, ISS
- gsiC (Glutathione transport system permease protein GsiC): located in, ISS
- ulaA (Ascorbate-specific PTS system EIIC component): located in, ISS

glycerol metabolic process (biological process, GO:0006071)
- glpK (Glycerol kinase): involved in, ISS

protein K27-linked ubiquitination (biological process, GO:0044314)
- ipaH9.8: involved in, ISS

protein K48-linked ubiquitination (biological process, GO:0070936)
- ipaH9.8: involved in, ISS

symbiont-mediated suppression of host innate immune response (biological process, GO:0052170)
- ipaH9.8: involved in, ISS

glycerol kinase activity (molecular function, GO:0004370)
- glpK: enables, ISS

magnesium ion binding (molecular function, GO:0000287)
- cof (HMP-PP phosphatase): enables, ISS

phosphatase activity (molecular function, GO:0016791)
- cof: enables, ISS

protein homodimerization activity (molecular function, GO:0042803)
- hemF (Oxygen-dependent coproporphyrinogen-III oxidase): enables, ISS

protoporphyrin ferrochelatase activity (molecular function, GO:0004325)
- efeB (Deferrochelatase): enables, ISS

tRNA (cytidine(32)-2'-O-ribose)-methyltransferase activity (molecular function, GO:0106339)
- trmJ: enables, ISS

tRNA (cytidine(32)/uridine(32)-2'-O-ribose)-methyltransferase activity (molecular function, GO:0160206)
- trmJ: enables, ISS

transaldolase activity (molecular function, GO:0004801)
- tal (Transaldolase): enables, ISS

ubiquitin protein ligase activity (molecular function, GO:0061630)
- ipaH9.8: enables, ISS

ubiquitin-protein transferase activity (molecular function, GO:0004842)
- ipaH9.8: enables, ISS
